microRNA: mmu-miR-1843a-3p
Species: Mus musculus
Database: DIANA-TarBase v9

Targets supported by HITS-CLIP (3):
Brms1l, Ddx3y, Ncoa3

Targets supported by qCLASH (2):
- Rplp1 (ribosomal protein lateral stalk subunit P1)
- Sez6l (seizure related 6 homolog like)
